protein storage vacuole
Arabidopsis thaliana, Gene Ontology annotations

A storage vacuole that contains a lytic vacuole; identified in plants.

Identifier: GO:0000326
Parent terms: is a storage vacuole; is a plant-type vacuole
Child terms with annotated genes: lytic vacuole within protein storage vacuole (1); protein storage vacuole membrane (9)
Aspect: cellular component
Evidence codes: EXP inferred from experiment; IBA biological aspect of ancestor; IDA direct assay; IEA electronic annotation; ISS sequence or structural similarity

Genes annotated directly (13):
- SRC2 (soybean gene regulated by cold-2): located in, IDA PMID:16227454
- BETA-VPE (beta vacuolar processing enzyme): located in, EXP PMID:10417725; ISS; IEA
- GAMMA-TIP (gamma tonoplast intrinsic protein): located in, IDA PMID:17905861
- DELTA-TIP (delta tonoplast integral protein): located in, IDA PMID:17905861
- TIP3;1 (Aquaporin-like superfamily protein): located in, IDA PMID:16668923
- VAP27-1 (vesicle associated protein): located in, IDA PMID:16227454
- USPL1 (unknown seed protein like 1): is active in, IBA | located in, IDA PMID:19639386; IEA
- PAP85 (cupin family protein): is active in, IBA
- GAMMA-VPE (gamma vacuolar processing enzyme): located in, ISS
- AT1G71980 (Protease-associated (PA) RING/U-box zinc finger family protein): located in, IDA PMID:10953001
- DELTA-VPE (delta vacuolar processing enzyme): located in, ISS
- ALPHA-VPE (alpha-vacuolar processing enzyme): located in, ISS
- PDIL1-1 (PDI-like 1-1): located in, IDA PMID:18676877

Genes annotated directly: is active in, IBA | located in, IEA (4):
- AT1G03890 (RmlC-like cupins superfamily protein)
- CRA1 (RmlC-like cupins superfamily protein)
- CRU2 (cruciferin 2)
- CRU3 (cruciferin 3)

Further genes annotated to more specific terms (6):
AT1G22670 AT1G35625 AT1G35630 AT4G09560 PAH1 RMR1
